Phenotype: fragmented septum
Species: Schizosaccharomyces pombe
Database: PomBase single-locus phenotype annotations
Description: A cell phenotype observed in the vegetative growth phase of the life cycle in which a cell forms pieces of a septum rather than a septum that completely bisects the cell.
Identifier: FYPO:0004042
Synonyms: fragmented septum during vegetative growth
Parent terms: is a incomplete septum
Child terms with annotated genes: tetranucleate vegetative cell with fragmented septum (4); binucleate vegetative cell with fragmented septum (1)

Genes whose perturbation gives this phenotype (3):
- hos2 (class 1 histone deacetylase Hos2): hos2delta (deletion, microscopy) PMID:22559741
- adf1 (cofilin): adf1+ (wild_type, Knockdown, microscopy) PMID:16467379
- clp1 (Cdc14 family protein phosphatase Clp1): clp1delta (deletion, microscopy) PMID:22559741

Further genes annotated to more specific terms (3):
- lsg1 (Lsk1 complex gamma subunit lsg1)
- lsk1 (P-TEFb-associated cyclin-dependent protein kinase Lsk1)
- hif2 (Set3 complex subunit Hif2)
